Organism: Homo sapiens
Source: Harmonizome dataset InterPro Predicted Protein Domain Annotations
Set type: protein domain
Association: protein-protein domain associations by sequence similarity to domain signatures
Measurement: association by computational motif search

Genes (47):
LDLRAD1, LRP4, LRP5, C9, C7, TMPRSS3, ALK, C8B, HSPG2, MAMDC4, LRP1, TMPRSS7, LRP8, LRP12, ST14, LRP10, TMPRSS6, NETO2, LRP11, CD320, PRKCSH, LDLRAD4, MFRP, CORIN, NETO1,
LRP2, RXFP1, DGCR2, LDLR, C8A, LRP6, TMPRSS13, CFI, LRP1B, TMPRSS4, SSPOP, SORL1, LDLRAD2, LDLRAD3, TMPRSS2, RXFP2, TMPRSS9, C6, TMPRSS15, SPINT1, LRP3, VLDLR

Set: Low-density lipoprotein (LDL) receptor class A repeat
Link: https://www.ebi.ac.uk/interpro/entry/IPR002172
